Isohalcurias carlgreni: curated Gene Ontology annotations
Source: UniProt-GOA
Evidence codes: EXP inferred from experiment

extracellular region (cellular component, GO:0005576)
- P0C5G6 (Delta-halcutoxin-Hcg1a): located in, EXP PMID:9133708
